Gray matter heterotopia
Homo sapiens, Human Phenotype Ontology gene annotations

Heterotopia or neuronal heterotopia are macroscopic clusters of misplaced neurons (gray matter), most often situated along the ventricular walls or within the subcortical white matter.

Identifier: HP:0002282
Synonyms: Gray matter heterotopias; Grey matter heterotopia; Grey matter heterotopias; Heterotopia; Heterotopias; Neuronal heterotopia
Parent terms: is a Abnormality of neuronal migration
Child terms with annotated genes: Periventricular heterotopia (45); Subcortical heterotopia (13)

Genes with this phenotype in their diseases (97):
- ACTB (actin beta): ACTB-associated syndromic thrombocytopenia (OMIM:620475, 1/1)
- ADD3 (adducin 3): cerebral palsy, spastic quadriplegic, 3 (OMIM:617008, 1/4)
- AKT1 (AKT serine/threonine kinase 1): Proteus syndrome (ORPHA:744, occasional)
- AKT3 (AKT serine/threonine kinase 3): Hemimegalencephaly (ORPHA:99802, occasional)
- ALG11 (ALG11 alpha-1,2-mannosyltransferase): ALG11-CDG (ORPHA:280071, occasional)
- ANKLE2 (ankyrin repeat and LEM domain containing 2): Autosomal recessive primary microcephaly (ORPHA:2512, very frequent)
- ARMC9 (armadillo repeat containing 9): Joubert syndrome 30 (OMIM:617622, 3/11)
- ASPM (assembly factor for spindle microtubules): Autosomal recessive primary microcephaly (ORPHA:2512, very frequent)
- ASXL1 (ASXL transcriptional regulator 1): Bohring-Opitz syndrome (OMIM:605039)
- B4GAT1 (beta-1,4-glucuronyltransferase 1): muscular dystrophy-dystroglycanopathy (congenital with brain and eye anomalies), type A13 (OMIM:615287, 4/4)
- BLTP1 (bridge-like lipid transfer protein family member 1): Alkuraya-Kucinskas syndrome (OMIM:617822)
- CDK5RAP2 (CDK5 regulatory subunit associated protein 2): Autosomal recessive primary microcephaly (ORPHA:2512, very frequent)
- CDK6 (cyclin dependent kinase 6): Autosomal recessive primary microcephaly (ORPHA:2512, very frequent)
- CENPE (centromere protein E): Autosomal recessive primary microcephaly (ORPHA:2512, very frequent)
- CEP135 (centrosomal protein 135): Autosomal recessive primary microcephaly (ORPHA:2512, very frequent)
- CEP152 (centrosomal protein 152): Autosomal recessive primary microcephaly (ORPHA:2512, very frequent)
- CIT (citron rho-interacting serine/threonine kinase): Autosomal recessive primary microcephaly (ORPHA:2512, very frequent)
- COPB2 (coat protein complex I subunit beta 2): Autosomal recessive primary microcephaly (ORPHA:2512, very frequent)
- CPAP (centrosome assembly and centriole elongation protein): Autosomal recessive primary microcephaly (ORPHA:2512, very frequent)
- CRB2 (crumbs cell polarity complex component 2): ventriculomegaly-cystic kidney disease (OMIM:219730, 1/6)
- CRPPA (CDP-L-ribitol pyrophosphorylase A): muscular dystrophy-dystroglycanopathy (congenital with brain and eye anomalies), type A, 7 (OMIM:614643); Congenital muscular dystrophy without intellectual disability (ORPHA:370980, very rare)
- DCHS1 (dachsous cadherin-related 1): Cerebrofacioarticular syndrome (ORPHA:314679, occasional); van Maldergem syndrome 1 (OMIM:601390)
- DCX (doublecortin): lissencephaly type 1 due to doublecortin gene mutation (OMIM:300067)
- EML1 (EMAP like 1): band heterotopia of brain (OMIM:600348, 1/1)
- EPG5 (ectopic P-granules 5 autophagy tethering factor): Vici syndrome (OMIM:242840); Vici syndrome (ORPHA:1493, frequent)
- ERMARD (ER membrane associated RNA degradation): 6q terminal deletion syndrome (ORPHA:75857, very frequent)
- FAT4 (FAT atypical cadherin 4): Cerebrofacioarticular syndrome (ORPHA:314679, occasional); van Maldergem syndrome 2 (OMIM:615546)
- FGFR3 (fibroblast growth factor receptor 3): thanatophoric dysplasia type 1 (OMIM:187600); Thanatophoric dysplasia type 1 (ORPHA:1860, occasional)
- FKRP (fukutin related protein): Congenital muscular dystrophy with cerebellar involvement (ORPHA:370959, frequent); Congenital muscular dystrophy without intellectual disability (ORPHA:370980, very rare)
- FKTN (fukutin): Congenital muscular dystrophy without intellectual disability (ORPHA:370980, very rare)
- FLNA (filamin A): heterotopia, periventricular, X-linked dominant (OMIM:300049)
- GGT1 (gamma-glutamyltransferase 1): gamma-glutamyl transpeptidase deficiency (OMIM:231950, 1/2)
- GMPPB (GDP-mannose pyrophosphorylase B): Congenital muscular dystrophy with cerebellar involvement (ORPHA:370959, frequent)
- GPSM2 (G protein signaling modulator 2): Chudley-McCullough syndrome (OMIM:604213, 9/9); Chudley-McCullough syndrome (ORPHA:314597, occasional)
- HNRNPK (heterogeneous nuclear ribonucleoprotein K): Neurodevelopmental disorder-craniofacial dysmorphism-cardiac defect-skeletal anomalies syndrome due to a point mutation (ORPHA:453504, frequent); Neurodevelopmental disorder-craniofacial dysmorphism-cardiac defect-skeletal anomalies syndrome due to 9q21.3 microdeletion (ORPHA:352665, frequent)
- HYLS1 (HYLS1 centriolar and ciliogenesis associated): hydrolethalus syndrome 1 (OMIM:236680)
- KANSL1 (KAT8 regulatory NSL complex subunit 1): Koolen-de Vries syndrome (OMIM:610443)
- KIF14 (kinesin family member 14): Autosomal recessive primary microcephaly (ORPHA:2512, very frequent)
- KIF2A (kinesin family member 2A): complex cortical dysplasia with other brain malformations 3 (OMIM:615411)
- KNL1 (kinetochore scaffold 1): Autosomal recessive primary microcephaly (ORPHA:2512, very frequent)
- LAMA1 (laminin subunit alpha 1): ataxia - intellectual disability - oculomotor apraxia - cerebellar cysts syndrome (OMIM:615960)
- LAMB1 (laminin subunit beta 1): cobblestone lissencephaly without muscular or ocular involvement (OMIM:615191); Cobblestone lissencephaly without muscular or ocular involvement (ORPHA:352682, frequent)
- LMBRD2 (LMBR1 domain containing 2): developmental delay with variable neurologic and brain abnormalities (OMIM:619694, 1/10)
- MAN2C1 (mannosidase alpha class 2C member 1): congenital disorder of deglycosylation 2 (OMIM:619775, 2/5)
- MAP1B (microtubule associated protein 1B): periventricular nodular heterotopia 9 (OMIM:618918, 1/1)
- MCM7 (minichromosome maintenance complex component 7): Autosomal recessive primary microcephaly (ORPHA:2512, very frequent)
- MCPH1 (microcephalin 1): Autosomal recessive primary microcephaly (ORPHA:2512, very frequent)
- MED12 (mediator complex subunit 12): FG syndrome 1 (OMIM:305450)
- METTL5 (methyltransferase 5, N6-adenosine): Autosomal recessive primary microcephaly (ORPHA:2512, very frequent)
- MFSD2A (MFSD2 lysolipid transporter A, lysophospholipid): Autosomal recessive primary microcephaly (ORPHA:2512, very frequent)
- MLH1 (mutL homolog 1): mismatch repair cancer syndrome 1 (OMIM:276300, 2/3)
- MPDZ (multiple PDZ domain crumbs cell polarity complex component): hydrocephalus, nonsyndromic, autosomal recessive 2 (OMIM:615219)
- MTOR (mechanistic target of rapamycin kinase): Hemimegalencephaly (ORPHA:99802, occasional)
- NCAPD3 (non-SMC condensin II complex subunit D3): Autosomal recessive primary microcephaly (ORPHA:2512, very frequent)
- NEDD4L (NEDD4 like E3 ubiquitin protein ligase): periventricular nodular heterotopia 7 (OMIM:617201, 7/7)
- NUP37 (nucleoporin 37): Autosomal recessive primary microcephaly (ORPHA:2512, very frequent)
- OFD1 (OFD1 centriole and centriolar satellite protein): orofaciodigital syndrome I (OMIM:311200)
- PAFAH1B1 (platelet activating factor acetylhydrolase 1b regulatory subunit 1): lissencephaly due to LIS1 mutation (OMIM:607432)
- PDCD6IP (programmed cell death 6 interacting protein): Autosomal recessive primary microcephaly (ORPHA:2512, very frequent)
- PEX1 (peroxisomal biogenesis factor 1): peroxisome biogenesis disorder 1A (Zellweger) (OMIM:214100)
- PEX14 (peroxisomal biogenesis factor 14): peroxisome biogenesis disorder 13A (Zellweger) (OMIM:614887, 1/1)
- PHC1 (polyhomeotic homolog 1): Autosomal recessive primary microcephaly (ORPHA:2512, very frequent)
- PIK3CA (phosphatidylinositol-4,5-bisphosphate 3-kinase catalytic subunit alpha): Hemimegalencephaly (ORPHA:99802, occasional)
- PLCH1 (phospholipase C eta 1): holoprosencephaly 14 (OMIM:619895, 1/4)
- PMS2 (PMS1 homolog 2, mismatch repair system component): mismatch repair cancer syndrome 4 (OMIM:619101, 2/3)
- POMGNT1 (protein O-linked mannose N-acetylglucosaminyltransferase 1 (beta 1,2-)): Congenital muscular dystrophy with cerebellar involvement (ORPHA:370959, frequent)
- POMK (protein O-mannose kinase): Congenital muscular dystrophy with cerebellar involvement (ORPHA:370959, frequent)
- POMT1 (protein O-mannosyltransferase 1): Congenital muscular dystrophy with cerebellar involvement (ORPHA:370959, frequent); Congenital muscular dystrophy without intellectual disability (ORPHA:370980, very rare)
- POMT2 (protein O-mannosyltransferase 2): Congenital muscular dystrophy with cerebellar involvement (ORPHA:370959, frequent)
- PPFIBP1 (PPFIB scaffold protein 1): neurodevelopmental disorder with seizures, microcephaly, and brain abnormalities (OMIM:620024, 1/14)
- PPP1R12A (protein phosphatase 1 regulatory subunit 12A): genitourinary and/or brain malformation syndrome (OMIM:618820, 1/12)
- PYCR2 (pyrroline-5-carboxylate reductase 2): Autosomal recessive primary microcephaly (ORPHA:2512, very frequent)
- RALGAPA1 (Ral GTPase activating protein catalytic subunit alpha 1): neurodevelopmental disorder with hypotonia, neonatal respiratory insufficiency, and thermodysregulation (OMIM:618797, 1/4)
- RAP1B (RAP1B, member of RAS oncogene family): thrombocytopenia 11 with multiple congenital anomalies and dysmorphic facies (OMIM:620654, 2/2)
- RNU2-2 (RNA, U2 small nuclear 2): developmental and epileptic encephalopathy 119 (OMIM:621304, 1/8)
- RNU4-2 (RNA, U4 small nuclear 2): neurodevelopmental disorder with hypotonia, brain anomalies, distinctive facies, and absent language (OMIM:620851, 1/1)
- RNU4ATAC (RNA, U4atac small nuclear): microcephalic osteodysplastic primordial dwarfism type I (OMIM:210710, 1/10)
- SARS1 (seryl-tRNA synthetase 1): Autosomal recessive primary microcephaly (ORPHA:2512, very frequent)
- SASS6 (SAS-6 centriolar assembly protein): Autosomal recessive primary microcephaly (ORPHA:2512, very frequent)
- SLC25A24 (solute carrier family 25 member 24): Fontaine progeroid syndrome (OMIM:612289)
- SLC4A10 (solute carrier family 4 member 10): neurodevelopmental disorder with hypotonia and characteristic brain abnormalities (OMIM:620746, 3/7)
- SPEN (spen family transcriptional repressor): Radio-Tartaglia syndrome (OMIM:619312, 2/32)
- STIL (STIL centriolar assembly protein): Autosomal recessive primary microcephaly (ORPHA:2512, very frequent)
- TAF13 (TATA-box binding protein associated factor 13): Autosomal recessive primary microcephaly (ORPHA:2512, very frequent)
- TCP1 (t-complex 1): intellectual developmental disorder with polymicrogyria and seizures (OMIM:621021, 1/2)
- TMEM107 (transmembrane protein 107): orofaciodigital syndrome 16 (OMIM:617563)
- TMTC3 (transmembrane O-mannosyltransferase targeting cadherins 3): Cobblestone lissencephaly without muscular or ocular involvement (ORPHA:352682, frequent)
- TRAPPC10 (trafficking protein particle complex subunit 10): Autosomal recessive primary microcephaly (ORPHA:2512, very frequent)
- TRAPPC14 (trafficking protein particle complex subunit 14): Autosomal recessive primary microcephaly (ORPHA:2512, very frequent)
- TUBA1A (tubulin alpha 1a): lissencephaly due to TUBA1A mutation (OMIM:611603)
- TUBB2B (tubulin beta 2B class IIb): Polymicrogyria due to TUBB2B mutation (ORPHA:300573, occasional)
- UGGT1 (UDP-glucose glycoprotein glucosyltransferase 1): Congenital disorder of glycosylation, type IICC (OMIM:621381, 2/5)
- USP18 (ubiquitin specific peptidase 18): pseudo-TORCH syndrome 2 (OMIM:617397)
- WARS1 (tryptophanyl-tRNA synthetase 1): Autosomal recessive primary microcephaly (ORPHA:2512, very frequent)
- WDR62 (WD repeat domain 62): microcephaly 2, primary, autosomal recessive, with or without cortical malformations (OMIM:604317); Autosomal recessive primary microcephaly (ORPHA:2512, very frequent)
- WSB2 (WD repeat and SOCS box containing 2): Luo-Agrawal neurodevelopmental syndrome (OMIM:621552, 1/1)
- ZSWIM6 (zinc finger SWIM-type containing 6): acromelic frontonasal dysostosis (OMIM:603671)

Genes in whose patients this phenotype was looked for and not seen (1):
- FEM1B (fem-1 homolog B): neurodevelopmental disorder with behavioral, ear, and skeletal abnormalities (OMIM:621263, 0/4)

Further genes annotated to more specific terms (37):
- PRORP (protein only RNase P catalytic subunit)
- VPS35L (VPS35 endosomal protein sorting factor like)
- MAST1 (microtubule associated serine/threonine kinase 1)
- CEP85L (centrosomal protein 85L)
- RTTN (rotatin)
- KAT8 (lysine acetyltransferase 8)
- DHX16 (DEAH-box helicase 16)
- DOT1L (DOT1 like histone lysine methyltransferase)
- COL4A2 (collagen type IV alpha 2 chain)
- PLK4 (polo like kinase 4)
- MSL2 (MSL complex subunit 2)
- DHCR7 (7-dehydrocholesterol reductase)
- MAN1B1 (mannosidase alpha class 1B member 1)
- SNAPIN (SNAP associated protein)
- PDHB (pyruvate dehydrogenase E1 subunit beta)
- KATNB1 (katanin regulatory subunit B1)
- TUBGCP2 (tubulin gamma complex component 2)
- FMR1 (fragile X messenger ribonucleoprotein 1)
- ANKRD11 (ankyrin repeat domain 11)
- ALDH6A1 (aldehyde dehydrogenase 6 family member A1)
- ADGRL1 (adhesion G protein-coupled receptor L1)
- NRCAM (neuronal cell adhesion molecule)
- CSF1R (colony stimulating factor 1 receptor)
- APC2 (APC regulator of Wnt signaling pathway 2)
- INTS8 (integrator complex subunit 8)
- KAT6B (lysine acetyltransferase 6B)
- C2CD3 (C2 domain containing 3 centriole elongation regulator)
- ZMIZ1 (zinc finger MIZ-type containing 1)
- ARFGEF2 (ARF guanine nucleotide exchange factor 2)
- CSGALNACT1 (chondroitin sulfate N-acetylgalactosaminyltransferase 1)
- ZNF292 (zinc finger protein 292)
- ZEB2 (zinc finger E-box binding homeobox 2)
- TUBG1 (tubulin gamma 1)
- CPLANE1 (ciliogenesis and planar polarity effector complex subunit 1)
- CDH2 (cadherin 2)
- TUBB (tubulin beta class I)
- ARF1 (ARF GTPase 1)
